hyperphosphatasia with impaired intellectual development syndrome 4
Danio rerio, Alliance of Genome Resources disease annotations

A hyperphosphatasia with impaired intellectual development syndrome that has material basis in homozygous or compound heterozygous mutation in the PGAP3 gene on chromosome 17q12.

Identifier: DOID:0070436
Synonyms: glycosylphosphatidylinositol biosynthesis defect 10; glycosylphosphatidylinositol biosynthesis defect 62; GPIBD10; GPIBD62; HPMRS4; HYPERPHOSPHATASIA WITH INTELLECTUAL DISABILITY SYNDROME 4
Parent terms: is a hyperphosphatasia with impaired intellectual development syndrome; is a Glycosylphosphatidylinositol Deficiency
Evidence codes: IEA electronic annotation

Associated genes (1):
- pgap3 (post-GPI attachment to proteins phospholipase 3): implicated via orthology, IEA based on PGAP3 (Hsa)
